# L-lactate dehydrogenase activity (GO:0004459)

Organism: Homo sapiens
Source: miEAA, GO Annotations indirect mature

microRNAs (85):
- hsa-miR-20a-5p
- hsa-miR-638
- hsa-miR-8080
- hsa-miR-505-5p
- hsa-miR-7150
- hsa-miR-378a-3p
- hsa-miR-24-3p
- hsa-miR-6817-3p
- hsa-miR-375-3p
- hsa-miR-1252-5p
- hsa-miR-4282
- hsa-let-7c-5p
- hsa-miR-3133
- hsa-miR-425-5p
- hsa-miR-210-3p
- hsa-miR-548ao-5p
- hsa-miR-766-3p
- hsa-miR-8057
- hsa-miR-34a-3p
- hsa-miR-935
- hsa-miR-190a-3p
- hsa-miR-34b-3p
- hsa-miR-4654
- hsa-miR-223-5p
- hsa-miR-100-5p
- hsa-miR-6865-5p
- hsa-miR-302a-5p
- hsa-miR-942-3p
- hsa-miR-450b-3p
- hsa-miR-489-3p
- hsa-miR-6890-3p
- hsa-miR-5011-5p
- hsa-miR-23a-3p
- hsa-miR-203a-3p
- hsa-miR-4524b-3p
- hsa-miR-449a
- hsa-miR-33a-5p
- hsa-miR-548ax
- hsa-miR-573
- hsa-miR-6867-5p
- hsa-miR-200b-3p
- hsa-miR-197-3p
- hsa-miR-6134
- hsa-miR-221-3p
- hsa-miR-185-5p
- hsa-miR-4276
- hsa-miR-4466
- hsa-miR-190a-5p
- hsa-miR-320c
- hsa-miR-3119
- hsa-miR-383-5p
- hsa-miR-1304-3p
- hsa-miR-374a-5p
- hsa-miR-34a-5p
- hsa-miR-1288-5p
- hsa-miR-3616-5p
- hsa-miR-4769-5p
- hsa-miR-6815-5p
- hsa-miR-615-3p
- hsa-miR-4670-3p
- hsa-miR-769-3p
- hsa-miR-6847-5p
- hsa-miR-5190
- hsa-miR-4284
- hsa-miR-331-3p
- hsa-miR-4789-5p
- hsa-miR-3913-3p
- hsa-miR-577
- hsa-miR-5585-5p
- hsa-miR-186-3p
- hsa-miR-324-5p
- hsa-miR-4305
- hsa-miR-186-5p
- hsa-miR-449b-5p
- hsa-miR-410-3p
- hsa-miR-675-5p
- hsa-miR-4713-3p
- hsa-miR-190b-5p
- hsa-miR-548au-3p
- hsa-miR-135a-5p
- hsa-miR-574-5p
- hsa-miR-4772-3p
- hsa-miR-34c-5p
- hsa-miR-135b-5p
- hsa-miR-4257
